Compounds and their targets, Probes & Drugs
Organism: Homo sapiens

PD139315: CAPN1 (covalent; biochemical pActivity 7.0)
PD139317: CAPN1 (covalent; biochemical pActivity 7.0)
Calpain inhibitor-1: CAPN1 (covalent; biochemical pActivity 7.0)
Epoxysuccinate derivative 4: CAPN1 (covalent; biochemical pActivity 7.3)
PD168543: CAPN1 (covalent; biochemical pActivity 8.52)
UAWJ9-36-3: CAPN1 (inhibitor; biochemical pActivity 4.7); CTSL (inhibitor; biochemical pActivity 5.74); CTSK (inhibitor; biochemical pActivity 7.38)
Z-LLY-FMK: CAPN1 (inhibitor; covalent)
PD193694: CAPN1 (inhibitor; covalent)
PD194294: CAPN1 (inhibitor; covalent)
PD194299: CAPN1 (inhibitor; covalent)
PD195227: CAPN1 (inhibitor; covalent)
PD193690: CAPN1 (inhibitor; covalent; biochemical pActivity 6.77); CAPN2 (biochemical pActivity 7.0)
AW-00430: CAPN2 (biochemical pActivity 4.91); RXFP1 (biochemical pActivity 5.0); SKA (biochemical pActivity 5.35)
PD138514: CAPN2 (biochemical pActivity 5.53); CTSB (biochemical pActivity 4.52)
PMID20690647C4b: CAPN2 (biochemical pActivity 7.11); CAPN1 (biochemical pActivity 7.64); CTSB (biochemical pActivity 6.06)
Z-VAD(OMe)-FMK: CAPN9 (biochemical pActivity 4.0); CASP3 (biochemical pActivity 4.4)
DL-Glutamine: CARA (biochemical pActivity 4.27)
CARM1-IN-1: CARM1 (biochemical pActivity 5.07)
TP-064N: CARM1 (biochemical pActivity 5.6)
PD128728: CARM1 (biochemical pActivity 7.3)
EZM2302: CARM1 (biochemical pActivity 8.22; cellular pActivity 7.58)
PD129772: CARM1 (cellular pActivity 7.22)
PD215369: CARM1 (cellular pActivity 8.06); VHL (cellular pActivity 8.06)
PD211135: CARM1 (cellular pActivity 8.09); VHL (cellular pActivity 8.09)
iCARM1: CARM1 (inhibitor; biochemical pActivity 5.54; cellular pActivity 5.54)
SKI-73: CARM1 (inhibitor; biochemical pActivity 6.26; cellular pActivity 6.12)
CARM1-IN-3: CARM1 (inhibitor; biochemical pActivity 7.15)
BMS pyrazole inhibitor 7f: CARM1 (inhibitor; biochemical pActivity 7.4)
PMID22533316C4: CAS1 (biochemical pActivity 7.16); ERG7 (biochemical pActivity 6.16); LSS (inhibitor; biochemical pActivity 8.54)
NR162: CASK (biochemical pActivity 7.38; cellular pActivity 7.1)
T4: CASP1 (biochemical pActivity 4.4); HBB (biochemical pActivity 5.4)
PD231882: CASP1 (biochemical pActivity 4.4); SMN1 (biochemical pActivity 7.25); CASP7 (biochemical pActivity 4.4)
TRICHLOROETHYLENE: CASP1 (biochemical pActivity 4.4); TSHR (biochemical pActivity 8.4)
FLUOROACETATE: CASP1 (biochemical pActivity 4.5)
WAY-296784: CASP1 (biochemical pActivity 4.6)
INF 4E: CASP1 (biochemical pActivity 5.02); NLRP3 (covalent)
docosahexaenoic acid: CASP1 (biochemical pActivity 5.17); OXER1 (biochemical pActivity 5.8)
PD233647: CASP1 (biochemical pActivity 5.8); HSD17B10 (biochemical pActivity 5.4); CASP7 (biochemical pActivity 5.8)
PD080712: CASP1 (biochemical pActivity 5.97); CASP3 (biochemical pActivity 7.14); CASP8 (biochemical pActivity 5.12)
Z-YVAD-CHO: CASP1 (biochemical pActivity 6.75)
